Disease: Muscle Spasticity
Species: Rattus norvegicus
Database: Rat Genome Database disease ontology annotations
Description: A form of muscle hypertonia associated with upper MOTOR NEURON DISEASE. Resistance to passive stretch of a spastic muscle results in minimal initial resistance (a 'free interval') followed by an incremental increase in muscle tone. Tone increases in proportion to the velocity of stretch. Spasticity is usually accompanied by HYPERREFLEXIA and variable degrees of MUSCLE WEAKNESS. (From Adams et al., Principles of Neurology, 6th ed, p54)
Identifier: DOID:9007428
Synonyms: Clasp Knife Spasticity; Spastic; SPASTICITY
Parent terms: is a muscular disease; is a Muscle Hypertonia
Child terms with annotated genes: spastic ataxia (58); syndromic X-linked intellectual disability Turner type (4); X-linked intellectual disability-psychosis-macroorchidism syndrome (3); Hengel-Maroofian-Schols syndrome (1); neurodevelopmental disorder with spasticity and poor growth (1); neurodevelopmental disorder with cardiomyopathy, spasticity, and brain abnormalities (1); neurodevelopmental disorder with seizures, hypotonia, and variable spasticity (1); neurodevelopmental disorder with progressive spasticity and brain abnormalities (1); neurodevelopmental disorder with microcephaly, cortical malformations, and spasticity (1); dystonia 9 (1); NEURODEVELOPMENTAL DISORDER WITH HEARING LOSS AND SPASTICITY (1); Childhood-Onset Spasticity with Hyperglycinemia (1); Methylenetetrahydrofolate Reductase Deficiency (5); USMANI-RIAZUDDIN SYNDROME, AUTOSOMAL RECESSIVE (1); NEURODEVELOPMENTAL DISORDER, NONPROGRESSIVE, WITH SPASTICITY AND TRANSIENT OPISTHOTONUS (1); Cerebroretinal Microangiopathy with Calcifications and Cysts (3); NEURODEVELOPMENTAL DISORDER WITH SPASTICITY, CATARACTS, AND CEREBELLAR HYPOPLASIA (1); Neurodevelopmental Disorder with Progressive Spasticity and Brain White Matter Abnormalities (2); Webb-Dattani Syndrome (1); NEURODEVELOPMENTAL DISORDER WITH SPASTICITY, SEIZURES, AND BRAIN ABNORMALITIES (1); Neurodevelopmental Disorder with Epilepsy, Spasticity, and Brain Atrophy (1); Leukoencephalopathy, Motor Delay, Spasticity, and Dysarthria Syndrome (1); NEURODEVELOPMENTAL DISORDER WITH CEREBELLAR HYPOPLASIA AND SPASTICITY (1)
Evidence codes: IEP expression pattern; ISO sequence orthology

Genes annotated directly (144):
- Lmna (lamin A/C): ISO from ClinVar PMID:10908904
- Kdm5c (lysine demethylase 5C): ISO from ClinVar PMID:25741868
- Tmem151a (transmembrane protein 151A): ISO from ClinVar PMID:25741868
- Ppt1 (palmitoyl-protein thioesterase 1): ISO from ClinVar PMID:19201763
- C1h19orf12 (similar to human chromosome 19 open reading frame 12): ISO from ClinVar PMID:25741868
- Trappc4 (trafficking protein particle complex subunit 4): ISO from ClinVar PMID:25741868
- Cul4b (cullin 4B): ISO from ClinVar PMID:25741868
- Arsa (arylsulfatase A): ISO from ClinVar PMID:25741868
- Ugp2 (UDP-glucose pyrophosphorylase 2): ISO from ClinVar PMID:25741868
- Ryr3 (ryanodine receptor 3): ISO from ClinVar PMID:10664581
- Pigt (phosphatidylinositol glycan anchor biosynthesis, class T): ISO from ClinVar PMID:24906948
- Camk2b (calcium/calmodulin-dependent protein kinase II beta): ISO from ClinVar PMID:28492532
- Ctnnb1 (catenin beta 1): ISO from ClinVar PMID:25741868
- Cacna1g (calcium voltage-gated channel subunit alpha1 G): ISO from ClinVar PMID:25741868
- Pdha1 (pyruvate dehydrogenase E1 subunit alpha 1): ISO from ClinVar PMID:25741868
- Atp8a2 (ATPase phospholipid transporting 8A2): ISO from ClinVar PMID:25741868
- Mecp2 (methyl CpG binding protein 2): ISO from ClinVar PMID:28492532
- Col4a1 (collagen type IV alpha 1 chain): ISO from ClinVar PMID:25741868
- Rtn2 (reticulon 2): ISO from ClinVar PMID:25741868
- Sart3 (spliceosome associated factor 3, U4/U6 recycling protein): ISO from ClinVar PMID:37296101
- Pah (phenylalanine hydroxylase): ISO from ClinVar PMID:10394930
- Capn1 (calpain 1): ISO from ClinVar PMID:17576681
- Tceal1 (transcription elongation factor A like 1): ISO from ClinVar PMID:25741868
- Tubb5 (tubulin, beta 5 class I): ISO from ClinVar PMID:25741868
- Atl1 (atlastin GTPase 1): ISO from ClinVar PMID:15184642
- Washc5 (WASH complex subunit 5): ISO from ClinVar PMID:17576681
- Csf1r (colony stimulating factor 1 receptor): ISO from ClinVar PMID:22197934
- Atp5f1a (ATP synthase F1 subunit alpha): ISO from ClinVar PMID:23599390
- Cyp2u1 (cytochrome P450, family 2, subfamily u, polypeptide 1): ISO from ClinVar PMID:23176821
- Rogdi (rogdi atypical leucine zipper): ISO from ClinVar PMID:22424600
- Rab11a (RAB11a, member RAS oncogene family): ISO from ClinVar PMID:25741868
- Samd9l (sterile alpha motif domain containing 9 like): ISO from ClinVar PMID:25741868
- Polr3a (RNA polymerase III subunit A): ISO from ClinVar PMID:16199547
- Kif7 (kinesin family member 7): ISO from ClinVar PMID:25741868
- mt-Atp6 (ATP synthase 6, mitochondrial): ISO from ClinVar PMID:19626676
- Vps4a (vacuolar protein sorting 4 homolog A): ISO from ClinVar PMID:25741868
- Spast (spastin): ISO from ClinVar PMID:10699187
- Cacna1d (calcium voltage-gated channel subunit alpha1 D): ISO from ClinVar PMID:25741868
- Idh2 (isocitrate dehydrogenase (NADP(+)) 2): ISO from ClinVar PMID:20171147
- Kif5a (kinesin family member 5A): ISO from ClinVar PMID:18853458
- Foxg1 (forkhead box G1): ISO from ClinVar PMID:19578037
- Stub1 (STIP1 homology and U-box containing protein 1): ISO from ClinVar PMID:24719489
- Mtor (mechanistic target of rapamycin kinase): ISO from ClinVar PMID:23636326
- Rlim (ring finger protein, LIM domain interacting): ISO from ClinVar PMID:25741868
- Wfs1 (wolframin ER transmembrane glycoprotein): ISO from ClinVar PMID:19292454
- Col1a1 (collagen type I alpha 1 chain): ISO from ClinVar PMID:25741868
- Ntrk1 (neurotrophic receptor tyrosine kinase 1): ISO from ClinVar PMID:10982191
- Ap4m1 (adaptor related protein complex 4 subunit mu 1): ISO from ClinVar PMID:24700674
- Aldh18a1 (aldehyde dehydrogenase 18 family, member A1): ISO from ClinVar PMID:21739576
- Ifih1 (interferon induced with helicase C domain 1): ISO from ClinVar PMID:24686847
- Sf3b4 (splicing factor 3B subunit 4): ISO from ClinVar PMID:25741868
- Gria3 (glutamate ionotropic receptor AMPA type subunit 3): ISO from ClinVar PMID:20716669
- Th (tyrosine hydroxylase): ISO from ClinVar PMID:25741868
- Kcnc3 (potassium voltage-gated channel subfamily C member 3): ISO from ClinVar PMID:28492532
- Rnaseh2b (ribonuclease H2, subunit B): ISO from ClinVar PMID:16845400
- Scamp5 (secretory carrier membrane protein 5): ISO from ClinVar PMID:25741868
- Slc25a46 (solute carrier family 25, member 46): ISO from ClinVar PMID:25741868
- Ranbp2 (RAN binding protein 2): ISO from ClinVar PMID:25741868
- Klhl7 (kelch-like family member 7): ISO from ClinVar PMID:25741868
- Cntnap1 (contactin associated protein 1): ISO from ClinVar PMID:25741868
- Nefl (neurofilament light chain): ISO from ClinVar PMID:12477167
- Ophn1 (oligophrenin 1): ISO from ClinVar PMID:25741868
- Tardbp (TAR DNA binding protein): ISO from ClinVar PMID:18309045
- Sqstm1 (sequestosome 1): ISO from ClinVar PMID:24042580
- Grin1 (glutamate ionotropic receptor NMDA type subunit 1): ISO from ClinVar PMID:25741868
- Sdhaf1 (succinate dehydrogenase complex assembly factor 1): ISO from ClinVar PMID:25741868
- Kif1a (kinesin family member 1A): ISO from ClinVar PMID:25265257
- Nbas (NBAS subunit of NRZ tethering complex): ISO from ClinVar PMID:25741868
- Afg2a (AAA ATPase AFG2A): ISO from ClinVar PMID:25741868
- Tcf20 (transcription factor 20): ISO from ClinVar PMID:25741868
- Spg11 (SPG11 vesicle trafficking associated, spatacsin): ISO from ClinVar PMID:19105190
- Npc1 (NPC intracellular cholesterol transporter 1): ISO from ClinVar PMID:10521290
- Letm1 (leucine zipper and EF-hand containing transmembrane protein 1): ISO from ClinVar PMID:25741868
- Chd3 (chromodomain helicase DNA binding protein 3): ISO from ClinVar PMID:22495309
- Mtr (5-methyltetrahydrofolate-homocysteine methyltransferase): ISO from ClinVar PMID:25741868
- Cpt2 (carnitine palmitoyltransferase 2): ISO from ClinVar PMID:10090476
- Frmpd4 (FERM and PDZ domain containing 4): ISO from ClinVar PMID:25741868
- Rarb (retinoic acid receptor, beta): ISO from ClinVar PMID:14973393
- Gba1 (glucosylceramidase beta 1): ISO from ClinVar PMID:12595585
- Pla2g6 (phospholipase A2 group VI): ISO from ClinVar PMID:16783378
- Arx (aristaless related homeobox): ISO from ClinVar PMID:25741868
- Adra2a (adrenoceptor alpha 2A): IEP PMID:21871540
- Htra1 (HtrA serine peptidase 1): ISO from ClinVar PMID:25741868
- Crebbp (CREB binding lysine acetyltransferase): ISO from ClinVar PMID:25741868
- Atrx (ATRX, chromatin remodeler): ISO from ClinVar PMID:25741868
- Gabrb2 (gamma-aminobutyric acid type A receptor subunit beta 2): ISO from ClinVar PMID:25741868
- Tubb2b (tubulin, beta 2B class IIb): ISO from ClinVar PMID:25741868
- Atp1a2 (ATPase Na+/K+ transporting subunit alpha 2): ISO from ClinVar PMID:16088919
- Eif2ak1 (eukaryotic translation initiation factor 2 alpha kinase 1): ISO from ClinVar PMID:25741868
- Kcnt1 (potassium sodium-activated channel subfamily T member 1): ISO from ClinVar PMID:25741868
- Als2 (alsin Rho guanine nucleotide exchange factor ALS2): ISO from ClinVar PMID:32581362
- Steep1 (STING1 ER exit protein 1): ISO from ClinVar PMID:25741868
- Setd1b (SET domain containing 1B, histone lysine methyltransferase): ISO from ClinVar PMID:25741868
- Sdha (succinate dehydrogenase complex flavoprotein subunit A): ISO from ClinVar PMID:20484225
- Ryr1 (ryanodine receptor 1): ISO from ClinVar PMID:15731587
- Kctd7 (potassium channel tetramerization domain containing 7): ISO from ClinVar PMID:25060828
- Cnksr2 (connector enhancer of kinase suppressor of Ras 2): ISO from ClinVar PMID:25741868
- Nfix (nuclear factor I X): ISO from ClinVar PMID:25741868
- Tango2 (transport and golgi organization 2 homolog): ISO from ClinVar PMID:25741868
- Tbx19 (T-box transcription factor 19): ISO from ClinVar PMID:25741868
- Polg (DNA polymerase gamma, catalytic subunit): ISO from ClinVar PMID:26467025
- Lama2 (laminin subunit alpha 2): ISO from ClinVar PMID:16199547
- Sptbn1 (spectrin, beta, non-erythrocytic 1): ISO from ClinVar PMID:25741868
- Kcnq2 (potassium voltage-gated channel subfamily Q member 2): ISO from ClinVar PMID:12742592
- Tbc1d24 (TBC1 domain family, member 24): ISO from ClinVar PMID:23526554
- Mcoln1 (mucolipin TRP cation channel 1): ISO from ClinVar PMID:11030752
- Pmp22 (peripheral myelin protein 22): ISO from ClinVar PMID:25741868
- Magel2 (MAGE family member L2): ISO from ClinVar PMID:25473036
- Ddx3x (DEAD-box helicase 3, X-linked): ISO from ClinVar PMID:22722829
- Atp1a3 (ATPase Na+/K+ transporting subunit alpha 3): ISO from ClinVar PMID:15260953
- Rint1 (RAD50 interactor 1): ISO from ClinVar PMID:25741868
- Reep1 (receptor accessory protein 1): ISO from ClinVar PMID:25025039
- Kat6a (lysine acetyltransferase 6A): ISO from ClinVar PMID:25741868
- Setbp1 (SET binding protein 1): ISO from ClinVar PMID:20436468
- Adcy5 (adenylate cyclase 5): ISO from ClinVar PMID:11310626
- Slc16a2 (solute carrier family 16 member 2): ISO from ClinVar PMID:16974106
- Hexa (hexosaminidase subunit alpha): ISO from ClinVar PMID:10083731
- Sptan1 (spectrin, alpha, non-erythrocytic 1): ISO from ClinVar PMID:28492532
- Cacna1c (calcium voltage-gated channel subunit alpha1 C): ISO from ClinVar PMID:25741868
- Pmpca (peptidase, mitochondrial processing subunit alpha): ISO from ClinVar PMID:26657514
- Eya1 (EYA transcriptional coactivator and phosphatase 1): ISO from ClinVar PMID:10464653
- Grin2a (glutamate ionotropic receptor NMDA type subunit 2A): ISO from ClinVar PMID:25741868
- Rnaseh2a (ribonuclease H2, subunit A): ISO from ClinVar PMID:21454563
- Ogt (O-linked N-acetylglucosamine (GlcNAc) transferase): ISO from ClinVar PMID:25741868
- Eif2ak2 (eukaryotic translation initiation factor 2-alpha kinase 2): ISO from ClinVar PMID:25741868
- Iqsec2 (IQ motif and Sec7 domain ArfGEF 2): ISO from ClinVar PMID:21686261
- Hars1 (histidyl-tRNA synthetase 1): ISO from ClinVar PMID:17576681
- Fa2h (fatty acid 2-hydroxylase): ISO from ClinVar PMID:25741868
- Scn8a (sodium voltage-gated channel alpha subunit 8): ISO from ClinVar PMID:24888894
- Polr3b (RNA polymerase III subunit B): ISO from ClinVar PMID:22036172
- Ep300 (EP300 lysine acetyltransferase): ISO from ClinVar PMID:25741868
- Pmm2 (phosphomannomutase 2): ISO from ClinVar PMID:10386614
- Mrps34 (mitochondrial ribosomal protein S34): ISO from ClinVar PMID:25741868
- Surf1 (SURF1, cytochrome c oxidase assembly factor): ISO from ClinVar PMID:10443880
- Hpd (4-hydroxyphenylpyruvate dioxygenase): ISO from ClinVar PMID:32581362
- Tnfaip3 (TNF alpha induced protein 3): ISO from ClinVar PMID:25741868
- Gamt (guanidinoacetate N-methyltransferase): ISO from ClinVar PMID:15108290
- Morc2 (MORC family CW-type zinc finger 2): ISO from ClinVar PMID:25741868
- Kras (KRAS proto-oncogene, GTPase): ISO from ClinVar PMID:20147967
- Atp7b (ATPase copper transporting beta): ISO from ClinVar PMID:25741868
- Cnr1 (cannabinoid receptor 1): ISO from CTD PMID:17220914
- Tubb3 (tubulin, beta 3 class III): ISO from ClinVar PMID:18414213
- Snx14 (sorting nexin 14): ISO from ClinVar PMID:25439728
- Prkn (parkin RBR E3 ubiquitin protein ligase): ISO from ClinVar PMID:25741868

Genes annotated directly: ISO from ClinVar (18):
Chmp1a, Rab3gap1, Abcc9, Tubb4a, Gfap, Slc1a4, App, Zbtb18, Scyl1, Gatad2b, Pola1, Orc3, Cic, Ddhd1, Gnb1, Tcf4, Kmt2b, Dyrk1a

Further genes annotated to more specific terms (72):
Aff2 Afg2b Afg3l2 Ahdc1 Ampd2 Ankfy1 Ap1g1 Apob Arnt2 Atp2b3 Bcas3 Cacnb4 Camta1 Ccdc88c Cep290 Chp1 Cln6 Coq4 Ctc1 Cyp7b1 Dab1 Dars2 Dnmt1 Eefsec Elovl4
Exosc8 Fat2 Gad1 Galc Gjc2 Glrx5 Hpdl Huwe1 Ints8 Kcna3 Kcnma1 Kcnv2 Kif1c Mars2 Med27 Mks1 Mthfr Mtpap Naglu Nkx6-2 Nsrp1 Pex10 Pgbd5 Pik3r5 Pnpla6
Pot1 Pum1 Sacs Scn2a Setx Shmt2 Ski Slc2a1 Snrnp200 Stn1 Stxbp1 Syne1 Syne2 Tbce Tgfbr1 Tmem67 Tmx2 Tnr Ttbk2 Tuba4a Ufc1 Vamp1
